positive regulation of mast cell degranulation (GO:0043306)
Homo sapiens, miEAA, GO Annotations indirect mature

microRNAs (54):
- hsa-let-7g-5p
- hsa-miR-125b-5p
- hsa-miR-1343-3p
- hsa-miR-1468-5p
- hsa-miR-149-5p
- hsa-miR-186-5p
- hsa-miR-192-5p
- hsa-miR-1976
- hsa-miR-203a-3p
- hsa-miR-215-5p
- hsa-miR-218-5p
- hsa-miR-23a-5p
- hsa-miR-23b-5p
- hsa-miR-24-3p
- hsa-miR-302a-3p
- hsa-miR-302c-3p
- hsa-miR-3074-5p
- hsa-miR-3182
- hsa-miR-3199
- hsa-miR-331-3p
- hsa-miR-335-5p
- hsa-miR-340-5p
- hsa-miR-3529-3p
- hsa-miR-365a-5p
- hsa-miR-365b-5p
- hsa-miR-4279
- hsa-miR-429
- hsa-miR-4643
- hsa-miR-4722-3p
- hsa-miR-4740-3p
- hsa-miR-4766-5p
- hsa-miR-486-3p
- hsa-miR-498-5p
- hsa-miR-503-3p
- hsa-miR-5190
- hsa-miR-532-5p
- hsa-miR-615-3p
- hsa-miR-642a-3p
- hsa-miR-642b-3p
- hsa-miR-6507-5p
- hsa-miR-6512-3p
- hsa-miR-6720-5p
- hsa-miR-6727-3p
- hsa-miR-6742-3p
- hsa-miR-6747-3p
- hsa-miR-6777-3p
- hsa-miR-6778-3p
- hsa-miR-6783-3p
- hsa-miR-6849-3p
- hsa-miR-6852-5p
- hsa-miR-7152-5p
- hsa-miR-8052
- hsa-miR-939-3p
- hsa-miR-99b-3p
